Phenotype: Silver-gray hair
Species: Homo sapiens
Database: Human Phenotype Ontology gene annotations
Description: Hypopigmented hair that appears silver-gray.
Identifier: HP:0002218
Synonyms: Silver-gray hair color; Silver-gray hair colour; Silvery-gray hair
Parent terms: is a Generalized hypopigmentation of hair

Genes with this phenotype in their diseases (6):
- RAB27A (RAB27A, member RAS oncogene family): Griscelli syndrome type 2 (OMIM:607624, 16/16)
- MLPH (melanophilin): Griscelli syndrome type 3 (OMIM:609227, 2/2)
- LYST (lysosomal trafficking regulator): Chediak-Higashi syndrome (OMIM:214500, 4/4)
- MYO5A (myosin VA): Griscelli syndrome type 1 (OMIM:214450, 7/7)
- BLOC1S3 (biogenesis of lysosomal organelles complex 1 subunit 3): Hermansky-Pudlak syndrome 8 (OMIM:614077, 1/6)
- DSTYK (dual serine/threonine and tyrosine protein kinase): Autosomal recessive spastic paraplegia type 23 (ORPHA:101003, occasional)
